microRNA set: AP5M1
Species: Homo sapiens
Database: miEAA, NPInter precursor

microRNAs (2):
- hsa-mir-196a-2
- hsa-mir-411
